Organism: Rattus norvegicus
Source: miEAA, GO Annotations indirect mature

microRNAs (1):
rno-miR-25-3p

microRNA set: peptide-lysine-N-acetyltransferase activity (GO:0061733)
